Set: LINC02046
Species: Homo sapiens
Database: Enrichr library lncHUB lncRNA Co-Expression
Set type: genes whose expression correlates most with the named gene across public RNA-seq samples
Resource: https://amp.pharm.mssm.edu/lnchub/

Genes (100):
ANHX TGIF2LX TRIM28 ZNF716 DCAF8L2 MAGEA12 NAA11 VRTN SSX2 LIN28B MAGEB2 KHDC3L TRIM24 ESPL1 RBMXL2 PPP4R3C ZNF99 TAAR9 ERVW-1 MYBL2 DDX4 EZHIP ZNF682 C19orf85 OIP5
HDGFL1 MAGEA3 SPAG5 COX7B2 RNF17 RAB15 TPTE MSH6 TBPL2 DDX53 SSX4B CPEB1 PHTF2 NANOS3 SGO1 LUZP4 GTSF1 PIWIL3 ZNF98 PRIM1 RAD51 OR5M10 NASP CCDC137 ZNF676
TIMELESS ZBTB39 HGS CBX2 RPL10L ZNF492 MKRN1 KNTC1 FANCD2 MAGEA2 CEP131 NR6A1 MIS18A RFPL4B CSAG3 VPS33A MAGEA6 ZNF534 PCP4L1 CSAG1 WDCP ZNF689 SSX1 MRM2 HIC2
CENPA GAGE2A ZNF723 ZNF729 UNG BEND3 MAGEB1 CSAG2 MAGEA2B ZNF212 ZNF530 SSX4 XAGE5 TUBA3C HERC5 SALL4 CECR2 WDR62 RBM46 ERCC6L WDHD1 HYAL4 DCAF4L2 MSH2 IGF2BP1
